Set: LSM4
Organism: Saccharomyces cerevisiae
Source: YeastEnrichr library PPI Hubs BioGRID 2018
Set type: interaction partners of the named gene

Genes (103):
CDC39 LSM1 COP1 VAC14 SMD1 LSM7 MUS81 UBP15 PRP11 PRP24 RPN5 DCP1 PAT1 PRP6 SMD2 GIS2 PRP4 MFA2 BRR2 RIM1 HSH155 TEF2 SNR6 PUB1 SRO9
RPS28B CMR1 SUP35 BFR1 STE6 RPS28A TIF4632 SNU114 CKB2 STN1 LSM6 IML1 GZF3 LSM4 TIF4631 TEF1 VPS72 CDC33 SMD3 LSM8 PRP9 LEA1 PUF4 LSM3 CBC2
DEF1 CRM1 SMX2 SSB1 RTT103 SSD1 SNU66 YGR054W DSE1 DED1 DHH1 PRP21 TPS1 VAM6 NPL3 PRP31 SEC26 RSE1 SNU23 EMA17 SLK19 ATG1 YLL032C PRP8 UBP3
SLF1 PRP3 SNF5 LSM2 XRN1 EDC3 CAF40 TRIM32 PAB1 PRP19 SIN3 PGK1 DSN1 PPN1 RPL41A BRE5 SBP1 LSM5 GCR2 HEK2 STE13 NST1 SMB1 DCP2 FBP26
DIB1 MPT5 SCD6
